Rhabdoid Tumor of the Kidney
Homo sapiens, Enrichr library DisGeNET

Set type: genes associated with a disease
Resource: https://www.disgenet.org

Genes (33):
CDKN1A, KIT, PTGS2, PDGFRA, LRP5, TP53, PROM1, FZD1, IGF2, MET, SMARCB1, SOAT1, CDKN2A, TAFAZZIN, FZD5, YY1AP1, ERBB2, CRKL, AKT1, PIK3CB, RAC1, PIK3CD, BCL2, SLC12A9, CDKN2B,
YAP1, CD44, CIB1, CXCR4, PIK3CG, LINC-ROR, PRRT2, CDKN1B
